# Barmah Forest virus nsP3

Organism: Homo sapiens
Source: Enrichr library Virus-Host PPI P-HIPSTer 2020
Set type: human proteins that interact, or are predicted to interact, with a virus or viral protein
Resource: http://phipster.org/

Genes (16):
- STAT1 (signal transducer and activator of transcription 1)
- YWHAE (tyrosine 3-monooxygenase/tryptophan 5-monooxygenase activation protein epsilon)
- YWHAH (tyrosine 3-monooxygenase/tryptophan 5-monooxygenase activation protein eta)
- GRB2 (growth factor receptor bound protein 2)
- YWHAZ (tyrosine 3-monooxygenase/tryptophan 5-monooxygenase activation protein zeta)
- ATM (ATM serine/threonine kinase)
- ELAVL1 (ELAV like RNA binding protein 1)
- STAT3 (signal transducer and activator of transcription 3)
- YWHAB (tyrosine 3-monooxygenase/tryptophan 5-monooxygenase activation protein beta)
- SFN (stratifin)
- ARHGEF4 (Rho guanine nucleotide exchange factor 4)
- BAG3 (BAG cochaperone 3)
- ITGA4 (integrin subunit alpha 4)
- YWHAQ (tyrosine 3-monooxygenase/tryptophan 5-monooxygenase activation protein theta)
- YWHAG (tyrosine 3-monooxygenase/tryptophan 5-monooxygenase activation protein gamma)
- SRC (SRC proto-oncogene, non-receptor tyrosine kinase)
